Ethacrynic Acid Action Pathway
Rattus norvegicus, SMPDB, Enrichment Map gene sets

Identifier: SMP0000097
Note: members projected from human orthologs

Genes (29):
- Scnn1g (sodium channel epithelial 1 subunit gamma)
- Slc3a1 (solute carrier family 3 member 1)
- Slc38a4 (solute carrier family 38, member 4)
- Slc7a7 (solute carrier family 7 member 7)
- Slc7a5 (solute carrier family 7 member 5)
- Slc7a6 (solute carrier family 7 member 6)
- Slc14a2 (solute carrier family 14 member 2)
- Slc12a6 (solute carrier family 12, member 6)
- Slc12a3 (solute carrier family 12 member 3)
- Slc22a2 (solute carrier family 22 member 2)
- Nr3c2 (nuclear receptor subfamily 3, group C, member 2)
- Slc22a6 (solute carrier family 22 member 6)
- Slc12a1 (solute carrier family 12 member 1)
- Scnn1a (sodium channel epithelial 1 subunit alpha)
- Atp1b1 (ATPase Na+/K+ transporting subunit beta 1)
- Slc7a9 (solute carrier family 7 member 9)
- Atp1a2 (ATPase Na+/K+ transporting subunit alpha 2)
- Scnn1b (sodium channel epithelial 1 subunit beta)
- Slc3a2 (solute carrier family 3 member 2)
- Slc1a1 (solute carrier family 1 member 1)
- Atp1a1 (ATPase Na+/K+ transporting subunit alpha 1)
- Clcnkb (chloride voltage-gated channel Kb)
- Atp1b3 (ATPase Na+/K+ transporting subunit beta 3)
- Slc6a20a (solute carrier family 6 member 20a)
- Slc7a8 (solute carrier family 7 member 8)
- Fxyd2 (FXYD domain-containing ion transport regulator 2)
- Atp1b2 (ATPase Na+/K+ transporting subunit beta 2)
- Atp1a3 (ATPase Na+/K+ transporting subunit alpha 3)
- Atp1a4 (ATPase Na+/K+ transporting subunit alpha 4)
